# GO0043001 golgi to plasma membrane protein transport

Organism: Homo sapiens
Source: miEAA, miRWalk GO mature

microRNAs (34):
hsa-let-7a-5p hsa-let-7e-5p hsa-miR-124-3p hsa-miR-125a-5p hsa-miR-128-3p hsa-miR-1301-3p hsa-miR-130b-3p hsa-miR-16-5p hsa-miR-17-3p hsa-miR-17-5p hsa-miR-185-5p hsa-miR-186-5p hsa-miR-192-5p hsa-miR-193b-3p hsa-miR-195-5p hsa-miR-19b-3p hsa-miR-21-5p hsa-miR-215-5p hsa-miR-222-3p hsa-miR-26a-5p hsa-miR-26b-5p hsa-miR-296-3p hsa-miR-30c-5p hsa-miR-30d-5p hsa-miR-331-3p
hsa-miR-335-5p hsa-miR-34a-5p hsa-miR-375-3p hsa-miR-423-3p hsa-miR-589-3p hsa-miR-615-3p hsa-miR-9-5p hsa-miR-92a-3p hsa-miR-93-5p
